muscle cell of abdominal 4 lateral transverse muscle 3
Drosophila melanogaster, FlyBase phenotype annotations (phenotypic class, or the anatomical structure affected)

Any muscle cell (FBbt:00005074) that is part of some abdominal 4 lateral transverse muscle 3 (FBbt:00058623).

Identifier: FBbt:00000813
Synonyms: A4 LT3 cell
Parent terms: is a muscle cell of A1-7 lateral transverse muscle 3; is a abdominal 4 lateral transverse muscle cell; part of abdominal 4 lateral transverse muscle 3

Genes whose perturbation gives this phenotype (5):
- insc (inscuteable): insc<8> PMID:9428422; insc<P8> PMID:7615665
- drl (derailed): drl<R343> PMID:8787750; drl<R300> PMID:8787750
- ap (apterous): ap<hs.PB> PMID:1524829; ap<P44> PMID:1524829
- pon (partner of numb): pon<P65> PMID:9790529
- Dr (Drop): Dr<Δ68> PMID:9486795
